# PHENYLEPHRINE INFUSION RATE DURING ANESTHESIA

Organism: Homo sapiens
Source: Enrichr library GWAS Catalog 2025
Set type: genes mapped to variants associated with a trait
Resource: https://www.ebi.ac.uk/gwas

Genes (14):
ASTE1, ATP10A, CLSTN2, EDN2, F2RL2, FAM3C, IQGAP2, LOC100996696, NEK11, NMNAT3, PDE4B, SNX29, TNFRSF17, WNT16
